Disease: X-linked keratosis follicularis spinulosa decalvans
Species: Rattus norvegicus
Database: Rat Genome Database disease ontology annotations
Description: A keratosis follicularis spinulosa decalvans that has material basis in mutation in the MBTPS2 gene.
Identifier: DOID:0080754
Synonyms: keratosis follicularis spinulosa decalvans cum ophiasi; KFSDX
Parent terms: is a X-linked recessive disease; is a keratosis follicularis spinulosa decalvans
Evidence codes: ISO sequence orthology

Genes annotated directly (1):
- Mbtps2 (membrane-bound transcription factor peptidase, site 2): ISO from CTD; ISO from OMIM; ISO from ClinVar PMID:20672378
